# Negative Regulation of DNA Recombination (GO:0045910)

Organism: Homo sapiens
Source: Enrichr library GO Biological Process 2026
Set type: genes annotated to a Gene Ontology biological process
Resource: http://www.geneontology.org/

Genes (43):
- ABL1 (ABL proto-oncogene 1, non-receptor tyrosine kinase)
- BLM (BLM RecQ like helicase)
- C1QBP (complement C1q binding protein)
- CGAS (cyclic GMP-AMP synthase)
- CSNK2A1 (casein kinase 2 alpha 1)
- FANCB (FA complementation group B)
- FBH1 (F-box DNA helicase 1)
- H1-0 (H1.0 linker histone)
- H1-1 (H1.1 linker histone, cluster member)
- H1-10 (H1.10 linker histone)
- H1-2 (H1.2 linker histone, cluster member)
- H1-3 (H1.3 linker histone, cluster member)
- H1-4 (H1.4 linker histone, cluster member)
- H1-5 (H1.5 linker histone, cluster member)
- H1-6 (H1.6 linker histone, cluster member)
- H1-7 (H1.7 linker histone)
- H1-8 (H1.8 linker histone)
- HELB (DNA helicase B)
- KAT5 (lysine acetyltransferase 5)
- KLHL15 (kelch like family member 15)
- KMT5A (lysine methyltransferase 5A)
- MAD2L2 (mitotic arrest deficient 2 like 2)
- MAGEF1 (MAGE family member F1)
- MSH2 (mutS homolog 2)
- MSH3 (mutS homolog 3)
- MSH6 (mutS homolog 6)
- PARP3 (poly(ADP-ribose) polymerase family member 3)
- PARPBP (PARP1 binding protein)
- PLK1 (polo like kinase 1)
- POLQ (DNA polymerase theta)
- RADX (RPA1 related single stranded DNA binding protein, X-linked)
- RIF1 (replication timing regulatory factor 1)
- RMI2 (RecQ mediated genome instability 2)
- RTEL1 (regulator of telomere elongation helicase 1)
- SENP3 (SUMO specific peptidase 3)
- SHLD1 (shieldin complex subunit 1)
- SHLD2 (shieldin complex subunit 2)
- SHLD3 (shieldin complex subunit 3)
- SMCHD1 (structural maintenance of chromosomes flexible hinge domain containing 1)
- TERF2IP (TERF2 interacting protein)
- TP53BP1 (tumor protein p53 binding protein 1)
- UBQLN4 (ubiquilin 4)
- ZSCAN4 (zinc finger and SCAN domain containing 4)
